Relations of Homo sapiens GOLGA8F in curated interaction databases, through Pathway Commons

GOLGA8F interacts with ATF4 (IntAct/BioGRID) [PMID 25416956, 29892012]; BAAT (IntAct/BioGRID) [PMID 25416956]; BEX3 (IntAct/BioGRID) [PMID 25416956]; BEX5 (IntAct/BioGRID) [PMID 25416956]; CDC5L (IntAct/BioGRID) [PMID 25416956]; ERP27 (IntAct/BioGRID) [PMID 32296183]; GOSR2 (IntAct/BioGRID) [PMID 25416956]; HDDC3 (IntAct/BioGRID) [PMID 25416956]; KCTD6 (IntAct/BioGRID) [PMID 25416956]; MEOX2 (IntAct/BioGRID) [PMID 25416956]; MRFAP1 (IntAct/BioGRID) [PMID 25416956]; PDE4D (IntAct/BioGRID) [PMID 25416956]; PDE4DIP (IntAct/BioGRID) [PMID 25416956]; PPP2R1A (IntAct/BioGRID) [PMID 32296183]; SPAG5 (IntAct/BioGRID) [PMID 25416956]; SSX2IP (IntAct/BioGRID) [PMID 25416956]; STX11 (IntAct/BioGRID) [PMID 25416956]; TCF4 (IntAct/BioGRID) [PMID 25416956]; USHBP1 (IntAct/BioGRID) [PMID 25416956]; ZNF471 (BioGRID) [PMID 25416956].